# very-low-density lipoprotein particle clearance

Organism: Canis lupus familiaris
Source: Gene Ontology annotations
Aspect: biological process
Evidence codes: IBA biological aspect of ancestor; IEA electronic annotation; ISS sequence or structural similarity

The process in which a very-low-density lipoprotein particle is removed from the blood via receptor-mediated endocytosis and its constituent parts degraded.

Genes annotated directly (4):
- APOC1 (apolipoprotein C1): involved in, IBA; IEA
- APOA5 (apolipoprotein A5): involved in, IEA
- APOE (apolipoprotein E): involved in, ISS; IEA
- VLDLR (very low density lipoprotein receptor): involved in, IEA

Identifier: GO:0034447
Synonyms: VLDL clearance
Parent terms: is a plasma lipoprotein particle clearance
